GO term: regulation of lysosomal membrane permeability
Species: Mus musculus
Database: Gene Ontology annotations
Description: Any process that modulates the frequency, rate or extent of the passage or uptake of molecules by the lysosomal membrane.
Identifier: GO:0097213
Synonyms: regulation of lysosome membrane permeability
Parent terms: is a regulation of membrane permeability
Child terms with annotated genes: positive regulation of lysosomal membrane permeability (2)
Aspect: biological process
Evidence codes: IBA biological aspect of ancestor; ISO sequence orthology; ISS sequence or structural similarity

Genes annotated directly (3):
- Laptm5 (lysosomal-associated protein transmembrane 5): involved in, IBA
- Laptm4a (lysosomal-associated protein transmembrane 4A): involved in, IBA
- Laptm4b (lysosomal-associated protein transmembrane 4B): involved in, ISS; IBA; ISO

Further genes annotated to more specific terms (1):
Hspa8
